Organism: Homo sapiens
Source: miEAA, MNDR precursor

microRNAs (18):
hsa-mir-106a hsa-mir-125a hsa-mir-133a-1 hsa-mir-133b hsa-mir-135b hsa-mir-139 hsa-mir-141 hsa-mir-143 hsa-mir-145 hsa-mir-183 hsa-mir-200c hsa-mir-203a hsa-mir-21 hsa-mir-221 hsa-mir-30a hsa-mir-31 hsa-mir-34a hsa-mir-96

microRNA set: Carcinoma rectal
